smad1
Homo sapiens, Harmonizome dataset GeneRIF Biological Term Annotations

SMAD family member 1. The protein encoded by this gene belongs to the SMAD, a family of proteins similar to the gene products of the Drosophila gene 'mothers against decapentaplegic' (Mad) and the C. elegans gene Sma. SMAD proteins are signal transducers and transcriptional modulators that mediate multiple signaling pathways. This protein mediates the signals of the bone morphogenetic proteins (BMPs), which are involved in a range of biological activities including cell growth, apoptosis, morphogenesis, development and immune responses. In response to BMP ligands, this protein can be phosphorylated and activated by the BMP receptor kinase. The phosphorylated form of this protein forms a complex with SMAD4, which is important for its function in the transcription regulation. This protein is a target for SMAD-specific E3 ubiquitin ligases, such as SMURF1 and SMURF2, and undergoes ubiquitination and proteasome-mediated degradation. Alternatively spliced transcript variants encoding the same protein have been observed. [provided by RefSeq, Jul 2008] (NCBI Entrez Gene Database, 4086)

Set type: biological term
Association: gene-biological term associations from literature-supported statements describing functions of genes
Measurement: association by literature curation

Genes (42):
ACVR1 BMP2 BMP4 BMP6 BMPR1A BMPR1B BMPR2 CAV1 CSMD1 CTDSP1 CTDSP2 CTDSPL CTNNB1 DAB2 DVL1 ENG FOXP3 ID1 ITGAV ITGB1 ITGB3 LEP MAPK14 MAPK8 MIR205
MIR30B MSX2 NOTCH1 PPM1A SMAD1 SMAD2 SMAD3 SMAD4 SMAD5 SMAD7 STUB1 TGFB1 TGFBR1 TGFBR3 UBE2I USP15 WNT3A
